Delta14-sterol reductase activity
Arabidopsis thaliana, Gene Ontology annotations

Catalysis of the reaction: NADP+ + 4,4-dimethyl-5-alpha-cholesta-8,24-dien-3-beta-ol = NADPH + H+ + 4,4-dimethyl-5-alpha-cholesta-8,14,24-trien-3-beta-ol.

Identifier: GO:0050613
Synonyms: C-14 sterol reductase activity; D14-sterol reductase activity; sterol C-14 reductase activity
Parent terms: is a oxidoreductase activity, acting on the CH-CH group of donors, NAD or NADP as acceptor
Aspect: molecular function
Evidence codes: IBA biological aspect of ancestor; IEA electronic annotation; IGI genetic interaction; IMP mutant phenotype

Genes annotated directly (1):
- FK (Ergosterol biosynthesis ERG4/ERG24 family): enables, IGI with SGD:S000005224 PMID:10859166; IMP PMID:10859167; IEA; IBA
